# 3-hydroxyisobutyryl-CoA hydrolase activity

Organism: Macaca mulatta
Source: Gene Ontology annotations
Aspect: molecular function
Evidence codes: IBA biological aspect of ancestor; IEA electronic annotation

Catalysis of the reaction: 3-hydroxy-2-methylpropanoyl-CoA + H2O = CoA + 3-hydroxy-2-methylpropanoate.

Genes annotated directly (1):
- HIBCH (3-hydroxyisobutyryl-CoA hydrolase): enables, IEA; IBA

Identifier: GO:0003860
Parent terms: is a short-chain fatty acyl-CoA hydrolase activity
